# cervical dorsal root ganglion TRPV1 neuron, peripheral nervous system

Organism: Homo sapiens
Source: Human Reference Atlas ASCT+B tables
Organ: peripheral nervous system
References: Chang (2018) http://dx.doi.org/10.1007/s12264-017-0132-3; Http://dx.doi.org/10.1007/s12264-017-0132-3; Rostock (2018) https://doi.org/10.1016/j.neuroscience.2017.11.047; https://doi.org/10.1016/j.neuroscience.2017.11.047; Li (2018) https://doi.org/10.1523/JNEUROSCI.0899-17.2017

Protein markers (1):
- TRPV1 (transient receptor potential cation channel subfamily V member 1)

Located in: Cervical dorsal root ganglion
